Organism: Arabidopsis thaliana
Source: Gene Ontology annotations
Aspect: biological process
Evidence codes: IBA biological aspect of ancestor; IDA direct assay; IEA electronic annotation; IMP mutant phenotype; NAS non-traceable author statement; TAS traceable author statement

Genes annotated directly (14):
- AT2G17320 (pantothenate kinase): involved in, IEA
- AT2G17340 (pantothenate kinase): involved in, IEA; IBA
- AT4G35360 (pantothenate kinase): involved in, IEA
- AT5G02080 (phosphopantothenate-cysteine ligase-like protein): involved in, IBA; IEA
- ATCOAE (dephospho-CoA kinase family): acts upstream of or within, IDA PMID:12860978 | involved in, IEA; IBA
- ATHAL3B (Flavoprotein): acts upstream of or within, IMP PMID:16415216 | involved in, IBA; IEA
- COAB (4-phospho-panto-thenoylcysteine synthetase): acts upstream of or within, IDA PMID:12860978 | involved in, IBA; IEA
- COAD (4-phosphopantetheine adenylyltransferase): acts upstream of or within, IDA PMID:12860978 | involved in, IBA; IEA
- HAL3A (HAL3-like protein A): acts upstream of or within, TAS PMID:16415216 | involved in, NAS PMID:12614618; IMP PMID:16415216; IBA; IEA
- NUDT11 (nudix hydrolase homolog 11): acts upstream of or within, IDA PMID:22232253 | involved in, IEA
- NUDT22 (nudix hydrolase homolog 22): involved in, IEA
- NUDX15 (nudix hydrolase homolog 15): acts upstream of or within, IDA PMID:22232253 | involved in, IEA
- PANK1 (pantothenate kinase 1): acts upstream of or within, IDA PMID:12860978 | involved in, IEA; IBA
- PANK2 (pantothenate kinase 2): involved in, IEA; IBA

Complexes and other annotated entities (1):
- Phosphopantothenoylcysteine decarboxylase: involved in, NAS PMID:12614618

GO term: coenzyme A biosynthetic process
The chemical reactions and pathways resulting in the formation of coenzyme A, 3'-phosphoadenosine-(5')diphospho(4')pantatheine, an acyl carrier in many acylation and acyl-transfer reactions in which the intermediate is a thiol ester.
Identifier: GO:0015937
Synonyms: CoA biosynthesis; coenzyme A anabolism; coenzyme A biosynthesis; coenzyme A formation; coenzyme A synthesis
Parent terms: is a coenzyme A metabolic process; is a sulfur compound biosynthetic process; is a purine-containing compound biosynthetic process; is a nucleoside phosphate biosynthetic process
